Cardiomyocyte Proliferation
Homo sapiens, miEAA, TAM Function precursor

microRNAs (4):
hsa-mir-222 hsa-mir-10a hsa-mir-204 hsa-mir-424
